Organism: Xenopus laevis
Source: Gene Ontology annotations
Aspect: biological process
Evidence codes: IMP mutant phenotype

Genes annotated directly (1):
- hes2.L (hes family bHLH transcription factor 2 L homeolog): acts upstream of or within, IMP PMID:17008450

Further genes annotated to more specific terms (1):
- tgfb1.L (transforming growth factor beta 1 L homeolog)

GO term: positive regulation of gliogenesis
Any process that activates or increases the frequency, rate or extent of gliogenesis, the formation of mature glia.
Identifier: GO:0014015
Synonyms: up regulation of gliogenesis; up-regulation of gliogenesis; upregulation of gliogenesis
Parent terms: is a regulation of gliogenesis; is a positive regulation of neurogenesis
Regulates: positively regulates gliogenesis
Child terms with annotated genes: positive regulation of glial cell differentiation (1)
